# ADD3

Organism: Homo sapiens
Source: Enrichr library BioPlex 2017
Set type: proteins that physically interact with the named protein or belong to its complex
Resource: http://bioplex.hms.harvard.edu/

Genes (10):
ADD2 ANKRD29 CYP1A1 ELL3 FAM78A GBP2 HDAC11 KLF15 RNF111 VWA5A
